positive regulation of amyloid fibril formation
Rattus norvegicus, Gene Ontology annotations

Any process that activates or increases the frequency, rate or extent of amyloid fibril formation.

Identifier: GO:1905908
Synonyms: up regulation of amyloid fibril formation; up-regulation of amyloid fibril formation; upregulation of amyloid fibril formation
Parent terms: is a positive regulation of protein metabolic process; is a positive regulation of supramolecular fiber organization; is a regulation of amyloid fibril formation
Regulates: positively regulates amyloid fibril formation
Aspect: biological process
Evidence codes: IEA electronic annotation; ISO sequence orthology

Genes annotated directly (3):
- App (amyloid beta precursor protein): involved in, IEA; ISO
- Psen1 (presenilin 1): involved in, IEA; ISO
- Usp8 (ubiquitin specific peptidase 8): involved in, IEA; ISO
